# WAY-344071

Organism: Homo sapiens
Source: Probes & Drugs

Targets (4):
- RORC (RAR related orphan receptor C): biochemical pActivity 6.0
- SMN1 (survival of motor neuron 1, telomeric): biochemical pActivity 4.95
- RAB9A (RAB9A, member RAS oncogene family): biochemical pActivity 5.7
- NPC1 (NPC intracellular cholesterol transporter 1): biochemical pActivity 5.6
